Gene set: endolysosome membrane
Species: Homo sapiens
Database: Harmonizome dataset GO Cellular Component Annotations 2025
Description: The lipid bilayer surrounding an endolysosome. An endolysosome is a transient hybrid organelle formed by fusion of a late endosome with a lysosome. (Gene Ontology, GO_0036020)
Link: http://amigo.geneontology.org/amigo/term/GO:0036020
Set type: cellular component
Association: gene-cellular component associations from curated gene annotations
Measurement: association by literature curation

Genes (19):
- ABCB6 (ATP binding cassette subfamily B member 6 (LAN blood group))
- AP2A1 (adaptor related protein complex 2 subunit alpha 1)
- AP2A2 (adaptor related protein complex 2 subunit alpha 2)
- AP2B1 (adaptor related protein complex 2 subunit beta 1)
- AP2M1 (adaptor related protein complex 2 subunit mu 1)
- AP2S1 (adaptor related protein complex 2 subunit sigma 1)
- ATG16L1 (autophagy related 16 like 1)
- CLTA (clathrin light chain A)
- CLTC (clathrin heavy chain)
- LDLR (low density lipoprotein receptor)
- PCSK9 (proprotein convertase subtilisin/kexin type 9)
- RNF167 (ring finger protein 167)
- SLC15A4 (solute carrier family 15 member 4)
- TASL (TLR adaptor interacting with endolysosomal SLC15A4)
- TLR3 (toll like receptor 3)
- TLR7 (toll like receptor 7)
- TLR8 (toll like receptor 8)
- TLR9 (toll like receptor 9)
- TPCN2 (two pore segment channel 2)
